Disease: anterior segment dysgenesis 8
Species: Rattus norvegicus
Database: Alliance of Genome Resources disease annotations
Description: An anterior segment dysgenesis that has material basis in homozygous or compound heterozygous mutation in the CPAMD8 gene on chromosome 19p13.
Identifier: DOID:0080613
Synonyms: ASGD8
Parent terms: is a autosomal recessive disease; is a anterior segment dysgenesis
Evidence codes: IEA electronic annotation

Associated genes (1):
- Mug6 (murinoglobulin 6): implicated via orthology, IEA based on CPAMD8 (Hsa)
